# rno-miR-140-5p

Organism: Rattus norvegicus
Source: miRDB v6.0
Method: targets predicted by MirTarget, scored from 50 to 100; a score above 80 is most likely real

Predicted targets, score 80 to 90 (31):
Adam10, Capn1, Cbll1, Cdh11, Entpd5, Galnt16, Gdap1, Hdgfl3, Ifit2, Ipo7, Katnbl1, Klf6, Map3k12, Mmd, Nfe2l2, Nlk, Nog, Phlpp1, Prdm1, Psma3, Pttg1ip, Rbbp4, Rfx7, Smox, Snx2,
Tpcn1, Vezf1, Wnk2, Wnt9a, Zfp40, Zfp867

Predicted targets, score 90 to 100 (11):
Arhgef40 Bloc1s2 Dlgap1 Egr2 Fgf9 Lrp4 Pdgfra Ptgr2 Rnf19a Tssk2 Txlng
